Organism: Homo sapiens
Source: GeneSigDB
Tissue: Brain
Study organism: Human
Platform: affy_HG-U95A
Source paper: PMID 12037678, Table21

Genes (23):
ALDH1A1, ATRX, ESRRG, ETV5, FAM161A, GRM5, INA, KALRN, KCNAB1, MECP2, MICAL2, MYT1L, OLFM1, PIP5K1A, PTPRN, RGS7, RPH3A, SCG2, SERPINB9, SLC1A2, SNAP25, SNCB, THBS2

Signature: Brain_Mukasa02_24genes
Table 2. List of genes showing higher expression in tumors with 1pLOH P-value: prediction value  which reflects the difference between two groups (the details are described in Materials and methods). Expression level of each gene was demonstrated as a mean value and a s.d. of average differences in each subgroup. Of the 86 genes selected by P-value  24 genes whose mean average difference had more than threefold difference between the tumors with and without 1pLOH are listed. The genes examined by semi-quantitative RTñPCR are indicated by *
